GO term: UDP-N-acetylmuramate-L-alanine ligase activity
Species: Pseudomonas aeruginosa PAO1
Database: Gene Ontology annotations
Description: Catalysis of the reaction: L-alanine + ATP + UDP-N-acetylmuramate = ADP + 2 H+ + phosphate + UDP-N-acetylmuramoyl-L-alanine.
Identifier: GO:0008763
Parent terms: is a acid-amino acid ligase activity
Aspect: molecular function
Evidence codes: IBA biological aspect of ancestor; IEA electronic annotation

Genes annotated directly (1):
- murC (UDP-N-acetylmuramate--L-alanine ligase): enables, IEA; IBA
